Gene list: Subtelomeric heterochromatin
Species: Homo sapiens
Database: Enrichr library Jensen COMPARTMENTS
Set type: proteins located in a subcellular compartment
Resource: http://compartments.jensenlab.org/

Genes (28):
ASPN, CHEK2, DUX4, DUX4L5, FRZB, GBA1, H4C1, H4C11, H4C12, H4C13, H4C14, H4C15, H4C16, H4C3, H4C4, H4C5, H4C6, H4C8, H4C9, HDAC2, HDAC3, HDAC8, MATN3, MCM6, PIWIL1,
PIWIL4, SIRT1, SIRT2
